T-bar
Homo sapiens, Enrichr library Jensen COMPARTMENTS

Set type: proteins located in a subcellular compartment
Resource: http://compartments.jensenlab.org/

Genes (38):
ACE, PINK1, PPFIA3, OGA, ERC1, UNC13A, RIMS1, NOS3, CADM1, RPIA, ULK1, SOD2, UCP3, CPT1B, GSTM1, TAF8, ERC2, SLC18A3, CCR3, PTPRF, HSPG2, GRP, FASTK, CIMAP2, BSN,
SNAP91, CCL8, DUSP26, GSTT1, HAND2, CCL3, PPFIA1, TNFRSF1B, MX1, CCR1, MTHFR, SEM1, SOD3
